Gene list: gynecomastia
Species: Homo sapiens
Database: Harmonizome dataset HPO Gene-Disease Associations
Link: http://compbio.charite.de/hpoweb/showterm?id=HP:0000771
Set type: phenotype
Association: gene-phenotype associations by mapping disease genes to disease phenotypes
Measurement: association by data aggregation

Genes (52):
ALMS1, RBM28, AKT2, PROKR2, SOX10, INSR, HSD17B3, FGFR1, CHD7, FLRT3, KISS1R, IL17RD, PRKAR1A, PHF6, HESX1, TACR3, PTCH1, PIK3CA, CYP21A2, RNF216, SLC52A2, AKT1, SLC52A3, HPGD, FGF8,
CYP19A1, STK11, CUL4B, PROK2, SDHB, KLLN, SDHD, HDAC8, FGF17, PNPLA6, PTEN, SLCO2A1, CYP17A1, NSMF, WDR11, SPRY4, STUB1, DUSP6, ANOS1, AR, FMR1, SDHC, ZBTB20, FEZF1, SH3PXD2B,
SEMA3A, HS6ST1
